stress-activated protein kinase signaling cascade
Sus scrofa, Gene Ontology annotations

The series of molecular signals in which a stress-activated protein kinase (SAPK) cascade relays a signal.

Identifier: GO:0031098
Synonyms: SAPK signaling pathway; SAPK signalling pathway; stress-activated protein kinase signaling pathway; stress-activated protein kinase signalling pathway
Parent terms: is a cellular response to stress; is a intracellular signal transduction
Child terms with annotated genes: stress-activated MAPK cascade (8)
Aspect: biological process
Evidence codes: IEA electronic annotation; ISS sequence or structural similarity

Genes annotated directly (1):
- RHOA (ras homolog family member A): involved in, ISS

Genes annotated directly: involved in, IEA (4):
- MAP2K3 (mitogen-activated protein kinase kinase 3)
- MAP3K20 (mitogen-activated protein kinase kinase kinase 20)
- MAPK14 (mitogen-activated protein kinase 14)
- USP25 (ubiquitin specific peptidase 25)

Further genes annotated to more specific terms (6):
MAPK13 MAP3K5 MAP3K13 MAP2K7 TAOK2 MAPK3
